# CAMTA1-DT (CAMTA1 divergent transcript)

Organism: Homo sapiens
Source: LncTarD

Negatively regulated targets (2):
- MIR20B (microRNA 20b): Breast cancer, sponge, cell proliferation(+);cell motility(+); PMID 28550685
- CAMTA1 (calmodulin binding transcription activator 1): Hepatocellular carcinoma, epigenetic regulation, cell proliferation(+); PMID 27669232
